Organism: Homo sapiens
Source: Harmonizome dataset TargetScan Predicted Conserved microRNA Targets
Set type: microRNA
Association: target gene-microRNA associations predicted using conserved miRNA seed sequences
Measurement: association by computational motif search

Genes (216):
PLS1, N4BP2L2, PTPN2, GSTK1, REEP3, DLK2, FAM117B, EHHADH, HM13, CLDN12, NAB1, WDR17, CMTM4, ATP1B2, USP22, EFHD1, WNT5B, MIEF1, FIGN, ZC3H10, IRF2BP2, YWHAG, EBF4, KIF3B, MTPN,
AHR, POGLUT1, TM9SF4, INPP5A, SDC3, MTCL1, NPAS3, SSTR2, RAB11FIP4, CREBZF, LRCH2, LTBP2, ABCB5, SLC23A2, CXCL9, NXPH3, CSRNP2, ENTPD7, ZBTB39, ARHGAP29, PPARGC1A, DMAC1, ZHX2, APOBEC2, SON,
MAPKBP1, CACNA1C, ARL8B, SH3BGRL2, NFATC3, ZSWIM5, ARHGAP19, MSRB1, DYRK1A, DGAT2, SMARCD1, TAT, SEPTIN3, LMBR1L, CTDNEP1, TNRC6B, RRM2, DESI1, TMEM127, KMT2D, FCRL5, FSTL3, UNC45A, UBE2R2, ATG9B,
RASGEF1A, PLK3, SPRED1, IFFO2, BCL2L1, SCML4, TSR1, XYLT1, EPHA4, MUC13, TAGLN, TANC2, TFCP2L1, TLN2, CNTNAP1, TGFB2, EIF1, PACS1, ACER3, DVL3, DNAJC18, RALGPS1, TMCO1, HCN4, MACO1,
LCOR, C8orf58, HIC1, MEAF6, SLC35F6, ZBTB34, IGSF1, DORIP1, MSR1, CELF2, YOD1, TRPM7, TCF7L1, GALNT16, KCTD21, SERF2, PCGF5, RNF170, USP12, COL4A6, BBC3, STYX, SNX6, EPHB2, PALD1,
SLC37A2, SLC35E4, CUX1, PPIL2, LUZP1, CCNF, MOSMO, CYB561D1, CUL3, KLHDC8B, LONRF2, PXMP4, DLGAP4, TAF9B, CXCL8, CLCN5, LDLRAD4, KCNA7, LINGO1, WDTC1, SEC24C, XK, ABHD2, TSC1, FZD4,
AMBRA1, E2F2, IGF2BP1, CARM1, PIM1, GLI3, LUC7L3, ADCY2, FHIP2B, KCTD17, PARM1, FMNL3, TSPAN14, SMG6, ADRB3, LMOD1, SMPD3, SYT11, ARHGEF7, MYH9, SOX6, FAXC, MXD1, SECISBP2L, AK4,
NOL4L, PRKAA2, PITPNM2, SHANK3, ZKSCAN8, LIMD1, PURB, RAB3GAP2, SLC1A4, MAPK1IP1L, ATXN7L3, GPAT4, PPARA, SESTD1, NRIP3, CRB2, BNC2, TMOD2, IGFBP5, MYCBP, GABBR2, RBMS2, TMEM120B, IKZF4, TP53INP1,
C1GALT1, CCND2, SEMA3D, C2orf68, FBXO45, TSHZ2, PAPPA, HS2ST1, NUFIP2, METTL8, ICMT, PRRX1, CHIC1, NDST1, ANKRD52, CBX5

Gene set: hsa-miR-4316
Link: http://www.targetscan.org/cgi-bin/targetscan/vert_70/targetscan.cgi?mirg=hsa-miR-4316
